# Glycolate iModulon

Organism: Escherichia coli K-12 MG1655
Source: iModulonDB, dataset precise1k
Method: independent component analysis of an RNA expression compendium
Expression variance explained: 0.59%

Member genes:
- glcA (b2975): glycolate/lactate:H(+) symporter GlcA [Inorganic ion transport and metabolism]
- glcB (b2976): malate synthase G [Energy production and conversion]
- glcG (b2977): putative heme-binding protein GlcG [Function unknown]
- glcD (b2979): glycolate dehydrogenase, putative FAD-linked subunit [Energy production and conversion]
- glcF (b4467): glycolate dehydrogenase, putative iron-sulfur subunit [Energy production and conversion]
- glcE (b4468): glycolate dehydrogenase, putative FAD-binding subunit [Energy production and conversion]

Regulator: IHF and ArcA and PdhR and GlcC
Function: Glycolate/glyoxylate tranport and catabolism
Category: Uncharacterized
Overlap with the known regulon: precision 100%, recall 100%
